adult spinal muscular atrophy
Caenorhabditis elegans, Alliance of Genome Resources disease annotations

A spinal muscular atrophy that is characterized by progressive muscular weakness and motor disability that typically presents in the third decade of life and has material basis in mutations in the SMN1 or SMN2 genes that are required for the survival of motor neurons.

Identifier: DOID:0050529
Synonyms: SMA4; spinal muscular atrophy 4; spinal muscular atrophy, adult form; spinal muscular atrophy, proximal, adult, autosomal recessive; spinal muscular atrophy, type IV
Parent terms: is a autosomal recessive disease; is a spinal muscular atrophy
Evidence codes: IEA electronic annotation

Associated genes (1):
- smn-1 (Tudor domain-containing protein): implicated via orthology, IEA based on SMN1 (Hsa)
